Cornea Deposits MP:0005544
Mus musculus, Enrichr library MGI Mammalian Phenotype Level 4 2024

Set type: genes associated with a phenotype
Resource: http://www.informatics.jax.org/

Genes (11):
Anpep, Best2, Cog7, Lgr4, LPCAT2BP, Neurod2, Npc1, Slc4a11, Slc5a5, Slc6a20b, Zmat5
